Gene set: LARP1B
Species: Homo sapiens
Database: Enrichr library BioPlex 2017
Set type: proteins that physically interact with the named protein or belong to its complex
Resource: http://bioplex.hms.harvard.edu/

Genes (15):
APOBEC3D, CCNI2, CDX1, DGCR8, ELAVL2, GSPT2, H1-4, H2AX, HNRNPA1, LARP1, NIFK, SNRNP70, TRA2A, WDR46, ZC3H3
